# Constitutive centromere associated network

Organism: Homo sapiens
Source: HGNC gene groups

References: PMID:28265097.

Members (16):
- CENPS (centromere protein S)
- CENPC (centromere protein C)
- ITGB3BP (integrin subunit beta 3 binding protein)
- CENPX (centromere protein X)
- CENPO (centromere protein O)
- CENPH (centromere protein H)
- CENPI (centromere protein I)
- CENPK (centromere protein K)
- CENPT (centromere protein T)
- CENPP (centromere protein P)
- CENPU (centromere protein U)
- CENPL (centromere protein L)
- CENPM (centromere protein M)
- CENPN (centromere protein N)
- CENPQ (centromere protein Q)
- CENPW (centromere protein W)

Identifier: HGNC group 1576
